# NAD+ metabolic process

Organism: Candida parapsilosis CDC317
Source: Gene Ontology annotations
Aspect: biological process
Evidence codes: IEA electronic annotation

The chemical reactions and pathways involving nicotinamide adenine dinucleotide (NAD+), a coenzyme that interconverts with its reduced form, NADH, in many redox and catabolic reactions.

Genes annotated directly (2):
- CPAR2_404950 (NADH/NAD(+) kinase): acts upstream of or within, IEA
- POS5 (NADH kinase): acts upstream of or within, IEA

Further genes annotated to more specific terms (4):
NPT1, CPAR2_208360, CPAR2_202640, CPAR2_207220

Identifier: GO:0019674
Synonyms: NAD (oxidized) metabolic process; NAD (oxidized) metabolism; NAD metabolic process; NAD metabolism; nicotinamide adenine dinucleotide metabolic process; nicotinamide adenine dinucleotide metabolism
Parent terms: is a purine nucleotide metabolic process; is a nicotinamide nucleotide metabolic process
Child terms with annotated genes: NAD+ biosynthetic process (4)
